Organism: Mus musculus
Source: Gene Ontology annotations
Aspect: biological process
Evidence codes: IBA biological aspect of ancestor; IEA electronic annotation; IMP mutant phenotype; ISO sequence orthology; ISS sequence or structural similarity

Genes annotated directly (4):
- Cyp4f15 (cytochrome P450, family 4, subfamily f, polypeptide 15): involved in, ISO
- Npc1l1 (NPC1 like intracellular cholesterol transporter 1): involved in, ISO
- Nqo1 (NAD(P)H dehydrogenase, quinone 1): involved in, ISS; IEA; ISO
- Ttpa (tocopherol (alpha) transfer protein): acts upstream of or within, IMP PMID:11076932; IMP PMID:11095717; IMP PMID:16014812 | involved in, IMP PMID:19923370; IBA

Further genes annotated to more specific terms (1):
- Pltp (phospholipid transfer protein)

GO term: vitamin E metabolic process
The chemical reactions and pathways involving vitamin E, tocopherol, which includes a series of eight structurally similar compounds. Alpha-tocopherol is the most active form in humans and is a powerful biological antioxidant.
Identifier: GO:0042360
Synonyms: tocopherol metabolic process; tocopherol metabolism; vitamin E metabolism
Parent terms: is a metabolic process
Child terms with annotated genes: vitamin E biosynthetic process (1)
